voltage-gated monoatomic ion channel activity
Caenorhabditis elegans, Gene Ontology annotations

Enables the transmembrane transfer of an ion by a voltage-gated channel. An ion is an atom or group of atoms carrying an electric charge by virtue of having gained or lost one or more electrons. A voltage-gated channel is a channel whose open state is dependent on the voltage across the membrane in which it is embedded.

Identifier: GO:0005244
Synonyms: voltage gated ion channel activity; voltage-dependent ion channel activity
Parent terms: is a monoatomic ion channel activity; is a voltage-gated channel activity
Child terms with annotated genes: NMDA glutamate receptor activity (1); voltage-gated monoatomic anion channel activity (7); voltage-gated monoatomic cation channel activity (76)
Aspect: molecular function
Evidence codes: IDA direct assay; IEA electronic annotation

Genes annotated directly (3):
- egl-36 (Potassium voltage-gated channel protein egl-36): enables, IDA PMID:11027209; IEA
- shw-3 (BTB domain-containing protein): enables, IEA
- shw-1 (BTB domain-containing protein): enables, IEA

Further genes annotated to more specific terms (81):
shl-1 nmr-2 kqt-1 irk-1 ccb-2 kvs-4 slo-1 unc-58 twk-26 stg-1 gphr-2 twk-25 twk-13 twk-39 twk-9 twk-7 twk-37 irk-2 twk-23 twk-33 twk-28 twk-21 twk-11 tag-180 clh-4
twk-16 twk-3 slo-2 twk-4 tax-4 B0310.1 vdac-1 clh-1 twk-1 twk-34 kvs-5 twk-18 twk-48 twk-35 kqt-2 twk-42 twk-46 twk-36 egl-19 twk-10 twk-5 clh-2 twk-43 twk-2 twk-32
twk-12 shk-1 twk-44 clhm-1 unc-103 clh-3 twk-31 kvs-1 twk-29 egl-2 twk-14 unc-2 twk-22 twk-45 ccb-1 gphr-1 twk-30 kqt-3 twk-40 twk-8 twk-6 twk-47 irk-3 twk-49 sup-9
egl-23 kvs-3 twk-24 unc-36 kvs-2 exp-2
